Organism: Homo sapiens
Source: DGIdb

Targets (11):
- AURKA (aurora kinase A): inhibitor; MyCancerGenome, TALC, TTD, TdgClinicalTrial
- ABL1 (ABL proto-oncogene 1, non-receptor tyrosine kinase): inhibitor; MyCancerGenome
- YES1 (YES proto-oncogene 1, Src family tyrosine kinase): inhibitor; TALC
- TYK2 (tyrosine kinase 2): inhibitor; TALC
- MERTK (MER proto-oncogene, tyrosine kinase): inhibitor; TALC
- RET (ret proto-oncogene): inhibitor; TALC
- AURKB (aurora kinase B): inhibitor; MyCancerGenome, TALC, TTD, TdgClinicalTrial
- GSKIP (GSK3B interacting protein): inhibitor; TALC
- JAK3 (Janus kinase 3): inhibitor; TALC
- RPS6KA3 (ribosomal protein S6 kinase A3): inhibitor; TALC
- JAK2 (Janus kinase 2): inhibitor; MyCancerGenome, TALC

Compound: AT9283
